# PLSCR1 (phospholipid scramblase 1)

Organism: Homo sapiens
Source: ChEA3 tissue library, skin
Content: genes co-expressed with the factor in samples of this tissue

Co-expressed genes (300):
OAS2 MX1 IFIT3 ISG15 OAS1 CMPK2 OAS3 USP18 RSAD2 IFIT1 IFI44 DTX3L TRIM21 IFI35 RIGI HERC6 IFIH1 WARS1 PSMB8 IFI6 IRF9 UBE2L6 DHX58 IFIT2 MX2
HERC5 HELZ2 DDX60 IRF7 SHFL OASL SP110 BST2 PSME1 APOBEC3A IFI44L PARP12 PARP9 ISG20 PSMB9 SIRPB2 EPSTI1 LAP3 ZNFX1 IFITM3 STAT2 PLAAT2 SAMD9 KPNA7 SAA4
S100A11 GAST BATF2 IFNB1 IFI27 HMGCL XXBAC-BPG181B23.6 PSME2 RNF114 STAT1 CFB OR52K3P RTP4 TAP1 TRIM69 ATP6V1F NDUFC2-KCTD14 APOBEC3C CCL4L2 SAA2-SAA4 SERPINB1 IFITM1 ALAS1 DDX60L TDRD7
UBB PNKD CIAPIN1 TMEM179B PARP10 OR7E91P SRD5A3P1 CDA CD68 ATP6V1G1 PARP14 TMEM35B MRGPRX3 SDHAF2 CLTRN SAMD9L APOL2 ADIRF PSMB10 RP11-411B6.6 THEMIS2 PSMB3 BCAP31 NBDY RAET1G
AL590763.16 AC096579.13 LGALS3BP LRRC74A AKAP4 VGLL1 COX14 APOBEC3F SMIM26 DHRS1 IFI30 RP11-296A16.1 COX6A1 MAD2L1BP LY6E MYD88 BIK ROMO1 NCF2 KRTCAP2 C14orf119 UQCC2 EIF6 PRR15L LAMTOR2
HMOX2 H2AC25 PSENEN CHMP4A DDIT3 SAA2 RP11-402P6.9 NDUFB9 CCL3L3 EIF2AK2 NOP10 CYSTM1 TPI1 FBXO6 SLC35F6 AC024592.12 RABGGTA NSMCE1 COMMD1 GSTK1 RAE1 SERF2 SLC15A3 TRIM14 PCGF1
SLPI ARL14 GNPDA1 APOBEC3B CNP UGT1A3 CXorf49 CXorf49B CCL4 SCNM1 IFI16 CCL3L1 HSH2D SUGCT TMEM258 TLR2 MPV17 CIAO2B ELOB C1orf74 APOL1 UPK2 B2M ANKRD13C-DT NIT1
PPP1R7 RP11-417L14.1 ATP6V0D1 SLAMF9 ATP6V1E1 OR4D2 CARD17P ULBP2 PRDX2 TMEM205 ORMDL2 NMI NEURL3 ELL3 COXFA4L3 CEBPE TMEM219 RPS19 NUDT5 COMMD9 DASS-161H22.6 PLAAT4 CYP2J2 GNG5 ATP6V1G2-DDX39B
MRPS18A RAET1L EDEM2 TMEM265 H2AC19 PRKAG3 SNX6 TRBV6-9 CSF2 SAP30BP HADHB IRGC OR4C6 SPRR2C PPCDC ZNF691 GRPEL1 NDUFA7 CTC-479C5.6 ZMYND15 TMEM140 CAMP PSMB1 CYMP BTG4
SAP18 ALPP LGALS9 CCR3 NR2C2AP APOBEC3H SYNJ2BP-COX16 ST7 MRPL24 ABHD4 S100A10 GLA GSTP1 PDZD11 RNF34 OR7E62P PMS2P2 ZFP57 APEX2 PRDX5 PML INTS9 RP11-342M1.7 NDUFA12 LITAF
IGFL1P1 MRPL18 MRPL17 PMS2P1 OTUB1 ASB2 WDR83OS IFITM2 SSR4 NDUFA8 DAD1 ADAR LCMT1 COX5B SDF2 CST9 RAP2B SAMHD1 DYRK4 RAB9A GJB5 NUTF2 POLR2I COX4I1 ZNF410
MED27 LAMTOR1 CASP4 AGTRAP PSMC4 TINF2 HAX1 GOT1 IFI27L1 SYTL3 ERGIC3 POLR1C ETHE1 FGF3 DPCD YIPF1 MIF4GD GAS2L2 CPA5 EMC3 TRIM5 COMMD3-BMI1 PSTPIP2 CLDN4 SAA1
